# SNRPE

Organism: Homo sapiens
Source: Enrichr library BioPlex 2017
Set type: proteins that physically interact with the named protein or belong to its complex
Resource: http://bioplex.hms.harvard.edu/

Genes (96):
- CLNS1A (chloride nucleotide-sensitive channel 1A)
- TGS1 (trimethylguanosine synthase 1)
- CDC40 (cell division cycle 40)
- SF3A3 (splicing factor 3a subunit 3)
- TOE1 (target of EGR1, exonuclease)
- SMN2 (survival of motor neuron 2, centromeric)
- PRPF4 (pre-mRNA splicing tri-snRNP complex factor PRPF4)
- DDX42 (DEAD-box helicase 42)
- SNRPN (small nuclear ribonucleoprotein polypeptide N)
- SNRNP35 (small nuclear ribonucleoprotein U11/U12 subunit 35)
- WDR83 (WD repeat domain 83)
- PDCD7 (programmed cell death 7)
- SYF2 (SYF2 pre-mRNA splicing factor)
- PPIE (peptidylprolyl isomerase E)
- ZRSR2 (zinc finger CCCH-type, RNA binding motif and serine/arginine rich 2)
- CENATAC (centrosomal AT-AC splicing factor)
- ZGPAT (zinc finger CCCH-type and G-patch domain containing)
- GEMIN5 (gem nuclear organelle associated protein 5)
- SNRNP70 (small nuclear ribonucleoprotein U1 subunit 70)
- PRMT5 (protein arginine methyltransferase 5)
- PRPF6 (pre-mRNA processing factor 6)
- SLC4A1AP (solute carrier family 4 member 1 adaptor protein)
- RBM22 (RNA binding motif protein 22)
- IK (IK cytokine)
- PRPF3 (pre-mRNA processing factor 3)
- SNRPB2 (small nuclear ribonucleoprotein polypeptide B2)
- GEMIN8 (gem nuclear organelle associated protein 8)
- DHX35 (DEAH-box helicase 35)
- CWF19L2 (CWF19 like cell cycle control factor 2)
- DDX20 (DEAD-box helicase 20)
- LSM2 (LSM2 homolog, U6 small nuclear RNA and mRNA degradation associated)
- LOC100130932
- SF3B5 (splicing factor 3b subunit 5)
- ISY1 (ISY1 spliceosome associated protein)
- TFIP11 (tuftelin interacting protein 11)
- LSM6 (LSM6 homolog, U6 small nuclear RNA and mRNA degradation associated)
- SNRNP40 (small nuclear ribonucleoprotein U5 subunit 40)
- MEPCE (methylphosphate capping enzyme)
- DDX23 (DEAD-box helicase 23)
- XAB2 (XPA binding protein 2)
- SART3 (spliceosome associated factor 3, U4/U6 recycling protein)
- CDC5L (cell division cycle 5 like)
- CMTR2 (cap methyltransferase 2)
- CCDC12 (coiled-coil domain containing 12)
- RBM42 (RNA binding motif protein 42)
- SNRPD3 (small nuclear ribonucleoprotein D3 polypeptide)
- PRPF31 (pre-mRNA processing factor 31)
- ZNF830 (zinc finger protein 830)
- EAPP (E2F associated phosphoprotein)
- GPATCH1 (G-patch domain containing 1)
- SNRNP27 (small nuclear ribonucleoprotein U4/U6.U5 subunit 27)
- SF3B2 (splicing factor 3b subunit 2)
- SF3A2 (splicing factor 3a subunit 2)
- TUT1 (terminal uridylyl transferase 1, U6 snRNA-specific)
- EFTUD2 (elongation factor Tu GTP binding domain containing 2)
- GEMIN2 (gem nuclear organelle associated protein 2)
- RNPC3 (RNA binding region (RNP1, RRM) containing 3)
- SF3B1 (splicing factor 3b subunit 1)
- GPATCH11 (G-patch domain containing 11)
- SNRNP200 (small nuclear ribonucleoprotein U5 subunit 200)
- ESS2 (ess-2 spliceosome associated protein)
- RSRC1 (arginine and serine rich coiled-coil 1)
- SF3B4 (splicing factor 3b subunit 4)
- GCFC2 (GC-rich sequence DNA-binding factor 2)
- SNUPN (snurportin 1)
- PRKRIP1 (PRKR interacting protein 1)
- CRNKL1 (crooked neck pre-mRNA splicing factor 1)
- SNRPD1 (small nuclear ribonucleoprotein D1 polypeptide)
- PAXBP1 (PAX3 and PAX7 binding protein 1)
- U2SURP (U2 snRNP associated SURP domain containing)
- SF3A1 (splicing factor 3a subunit 1)
- ZMAT5 (zinc finger matrin-type 5)
- GEMIN6 (gem nuclear organelle associated protein 6)
- AQR (aquarius intron-binding spliceosomal factor)
- SNRPA (small nuclear ribonucleoprotein polypeptide A)
- SNRPG (small nuclear ribonucleoprotein polypeptide G)
- SNRPD2 (small nuclear ribonucleoprotein D2 polypeptide)
- PRPF8 (pre-mRNA processing factor 8)
- CHERP (calcium homeostasis endoplasmic reticulum protein)
- CWF19L1 (CWF19 like cell cycle control factor 1)
- HTATSF1 (HIV-1 Tat specific factor 1)
- GEMIN4 (gem nuclear organelle associated protein 4)
- SF3B6 (splicing factor 3b subunit 6)
- SNW1 (SNW domain containing 1)
- AKAP7 (A-kinase anchoring protein 7)
- SNRPB (small nuclear ribonucleoprotein polypeptides B and B1)
- SART1 (spliceosome associated factor 1, recruiter of U4/U6.U5 tri-snRNP)
- LSM11 (LSM11, U7 small nuclear RNA associated)
- CD2BP2 (CD2 cytoplasmic tail binding protein 2)
- SNRPA1 (small nuclear ribonucleoprotein polypeptide A')
- DDX46 (DEAD-box helicase 46)
- SF3B3 (splicing factor 3b subunit 3)
- RBM5 (RNA binding motif protein 5)
- TSSC4 (tumor suppressing subtransferable candidate 4)
- SNRNP48 (small nuclear ribonucleoprotein U11/U12 subunit 48)
- SNRPF (small nuclear ribonucleoprotein polypeptide F)
